Organism: Candida albicans SC5314
Source: Gene Ontology annotations
Aspect: molecular function
Evidence codes: IBA biological aspect of ancestor; NAS non-traceable author statement

Genes annotated directly (3):
- CAALFM_C604550CA (uncharacterized protein): enables, IBA
- CAALFM_C603390WA (uncharacterized protein): enables, IBA
- SUL2 (sulfate permease): enables, NAS PMID:15387822; IBA

GO term: sulfate transmembrane transporter activity
Enables the transfer of sulfate ions, SO4(2-), from one side of a membrane to the other.
Identifier: GO:0015116
Synonyms: sulphate transporter activity
Parent terms: is a sulfur compound transmembrane transporter activity
Child terms with annotated genes: secondary active sulfate transmembrane transporter activity (1)
